# receptor-mediated endocytosis

Organism: Xenopus tropicalis
Source: Gene Ontology annotations
Aspect: biological process
Evidence codes: IBA biological aspect of ancestor; IEA electronic annotation

An endocytosis process in which cell surface receptors ensure specificity of transport. A specific receptor on the cell surface binds tightly to the extracellular macromolecule (the ligand) that it recognizes; the plasma-membrane region containing the receptor-ligand complex then undergoes endocytosis, forming a transport vesicle containing the receptor-ligand complex and excluding most other plasma-membrane proteins. Receptor-mediated endocytosis generally occurs via clathrin-coated pits and vesicles.

Genes annotated directly: acts upstream of or within, IEA (7):
cxcl16, hip1, hip1r, lrp1, lrp2, lyve1, msr1

Genes annotated directly: involved in, IBA (20):
pla2r1 cd36l cd302 mrc2 scarb2 amn cltc dnajc13 cltcl1 ralbp1 mrc1 cln3 lmbr1l cd36 lrp4 clec19a ly75 ldlrad3 dab2 ap1b1

Further genes annotated to more specific terms (32):
- ap2a1 (adaptor related protein complex 2 subunit alpha 1)
- ap2a2 (adaptor related protein complex 2 subunit alpha 2)
- ap2b1 (adaptor related protein complex 2 subunit beta 1)
- ap2m1 (adaptor related protein complex 2 subunit mu 1)
- ap2s1 (adaptor related protein complex 2 subunit sigma 1)
- arr3 (arrestin 3, retinal (X-arrestin))
- arrb1 (arrestin beta 1)
- arrb2 (arrestin beta 2)
- clta (clathrin light chain A)
- cltb (clathrin, light chain B)
- dnajc6 (DnaJ heat shock protein family (Hsp40) member C6)
- dnm2 (dynamin 2)
- fcho1 (FFCH and mu domain containing endocytic adaptor 1)
- fcho2 (FCH and mu domain containing endocytic adaptor 2)
- gak (cyclin G associated kinase)
- gas7 (growth arrest specific 7)
- gpr107 (G protein-coupled receptor 107)
- hgs (hepatocyte growth factor-regulated tyrosine kinase substrate)
- hspa8 (heat shock protein family A (Hsp70) member 8)
- ldlr (low density lipoprotein receptor)
- lmbrd1 (LMBR1 domain containing 1)
- picalm (phosphatidylinositol binding clathrin assembly protein)
- picalml (phosphatidylinositol binding clathrin assembly protein like)
- ramp1 (receptor (G protein-coupled) activity modifying protein 1)
- ramp2 (receptor activity modifying protein 2)
- sag (S-antigen visual arrestin)
- sgip1 (SH3GL interacting endocytic adaptor 1)
- siglec1 (sialic acid binding Ig like lectin 1)
- snap91 (synaptosome associated protein 91kDa)
- ston1 (stonin 1)
- tfr2 (transferrin receptor 2)
- tfrc (transferrin receptor)

Identifier: GO:0006898
Synonyms: receptor mediated endocytosis
Parent terms: is a endocytosis; is a vesicle-mediated transport
Child terms with annotated genes: receptor-mediated endocytosis of virus by host cell (1); receptor internalization (10); clathrin-dependent endocytosis (20); receptor-mediated endocytosis involved in cholesterol transport (1); endocytic iron import into cell (1)
